Familial Behcet-Like Autoinflammatory Syndrome
Homo sapiens, Rat Genome Database disease ontology annotations

Identifier: DOID:9005986
Parent terms: is a autoinflammatory disease
Child terms with annotated genes: familial Behcet-like autoinflammatory syndrome 1 (1); Autoinflammatory Disease, Familial, Behcet-Like-3 (1); AUTOINFLAMMATORY SYNDROME, FAMILIAL, X-LINKED, BEHCET-LIKE 2 (1)
Evidence codes: IAGP association of genotype and phenotype

Genes annotated directly (1):
- TNFAIP3 (TNF alpha induced protein 3): IAGP from ClinVar; IAGP from ClinVar PMID:25741868; IAGP from ClinVar PMID:28492532

Further genes annotated to more specific terms (2):
- RELA (RELA proto-oncogene, NF-kB subunit)
- ELF4 (E74 like ETS transcription factor 4)
